Organism: Sus scrofa
Source: Gene Ontology annotations
Aspect: molecular function
Evidence codes: IEA electronic annotation

Genes annotated directly (2):
- IPMK (inositol polyphosphate multikinase): enables, IEA
- ITPK1 (inositol-tetrakisphosphate 1-kinase): enables, IEA

GO term: inositol-1,3,4,5-tetrakisphosphate 6-kinase activity
Catalysis of the reaction: 1D-myo-inositol 1,3,4,5-tetrakisphosphate + ATP = 1D-myo-inositol 1,3,4,5,6-pentakisphosphate + ADP + H+.
Identifier: GO:0000825
Synonyms: inositol 1,3,4,5-tetrakisphosphate 6-kinase activity
Parent terms: is a inositol tetrakisphosphate kinase activity
